Alkalilimnicola ehrlichii MLHE-1: curated Gene Ontology annotations
Source: UniProt-GOA
Evidence codes: IPI physical interaction; ISS sequence or structural similarity

glycerol metabolic process (biological process, GO:0006071)
- glpK (Glycerol kinase): involved in, ISS

glycerol kinase activity (molecular function, GO:0004370)
- glpK: enables, ISS

identical protein binding (molecular function, GO:0042802)
- Mlg_0322 (Ion transport domain-containing protein): enables, IPI with UniProtKB:Q0ABW0 PMID:21746903
